Organism: Caenorhabditis elegans
Source: WormCat

Genes (6):
- mans-3 (alpha-1,2-Mannosidase)
- mans-4 (alpha-1,2-Mannosidase)
- mans-2 (Mannosyl-oligosaccharide 1,2-alpha-mannosidase mans-2)
- aman-3 (Alpha-mannosidase)
- mans-1 (alpha-1,2-Mannosidase)
- aman-1 (Alpha-mannosidase)

Category: Trafficking: ER/Golgi: mannosidase
